# HP_EVERSION_OF_LATERAL_THIRD_OF_LOWER_EYELIDS

Organism: Homo sapiens
Source: MSigDB 2026.2.Hs, Human Phenotype Ontology

Eversion of lateral third of lower eyelids

Members (8):
CDC42, GRIA3, HNRNPK, KDM6A, KMT2A, KMT2D, RNU2-2, RNU4-2

Exact source: HP:0007655
